microRNA set: BMP6
Species: Homo sapiens
Database: miEAA, miRTarBase mature

microRNAs (2):
hsa-miR-124-3p hsa-miR-22-3p
